regulation of pentose-phosphate shunt
Canis lupus familiaris, Gene Ontology annotations

Any process that modulates the frequency, rate or extent of the pentose-phosphate shunt, the process in which glucose is oxidized, coupled to NADPH synthesis.

Identifier: GO:0043456
Synonyms: regulation of pentose phosphate pathway; regulation of pentose phosphate shunt; regulation of pentose-phosphate pathway
Parent terms: is a regulation of generation of precursor metabolites and energy; is a regulation of carbohydrate catabolic process; is a regulation of NADP metabolic process
Regulates: regulates pentose-phosphate shunt
Aspect: biological process
Evidence codes: IEA electronic annotation

Genes annotated directly (1):
- TIGAR (TP53 induced glycolysis regulatory phosphatase): involved in, IEA
